# Salicylhydroxamic acid

Organism: Homo sapiens
Source: DSigDB
Evidence: ChEMBL activity

Targets (3):
- HIF1A (hypoxia inducible factor 1 subunit alpha): Potency 3981.1 nM
- KDM4E (lysine demethylase 4E): Potency 10000.0 nM
- EHMT2 (euchromatic histone lysine methyltransferase 2): Potency 1995.3 nM
